# acinar cell

Organism: Danio rerio
Source: ZFIN single-gene phenotypes, by affected structure or process
Aspect: zebrafish anatomy

A secretory cell that is grouped together with other cells of the same type to form grape shaped clusters known as acini (singular acinus).

Genes whose perturbation gives this phenotype (5):
- pdx1 (pancreatic and duodenal homeobox 1): (decreased amount) WT + MO1-pdx1 ZDB-PUB-010807-13
- nr5a2 (nuclear receptor subfamily 5, group A, member 2): (absent) nr5a2<oz3/oz3> ZDB-PUB-160731-1
- trpm7 (transient receptor potential cation channel, subfamily M, member 7): (decreased size) AB + MO2-trpm7 ZDB-PUB-110103-15; (decreased size) trpm7<j124e1/j124e1> ZDB-PUB-110103-15
- sbds (SBDS ribosome maturation factor): (nucleus decreased size) sbds<nu132/nu132> ZDB-PUB-200810-8
- swd: (decreased size) swd<p75fm/p75fm> ZDB-PUB-110103-15; (zymogen granule decreased amount) swd<p75fm/p75fm> ZDB-PUB-110103-15

Further genes annotated to more specific terms (4):
- cdipt (CDP-diacylglycerol--inositol 3-phosphatidyltransferase (phosphatidylinositol synthase))
- cftr (CF transmembrane conductance regulator)
- ltv1 (LTV1 ribosome biogenesis factor)
- npc2.1 (NPC intracellular cholesterol transporter 2, tandem duplicate 1)

Identifier: ZFA:0009277
Synonyms: acinar cells
Parent terms: is a cell
Child terms with annotated genes: pancreatic acinar cell (5)
